Organism: Mus musculus
Source: miEAA, miRWalk GO mature

microRNAs (3):
mmu-miR-223-3p, mmu-miR-362-5p, mmu-miR-9-5p

microRNA set: GO0034464 bbsome
